Disease: congenital nonspherocytic hemolytic anemia 4
Species: Rattus norvegicus
Database: Alliance of Genome Resources disease annotations
Description: A congenital nonspherocytic hemolytic anemia that has material basis in homozygous or compound heterozygous mutation in the PHI gene (GPI) on chromosome 19q13.
Identifier: DOID:0051005
Synonyms: CNSHA4; DISORDER OF GLYCOLYSIS; GPI-RELATED CONDITION; HEMOLYTIC ANEMIA DUE TO GLUCOPHOSPHATE ISOMERASE DEFICIENCY; Nonspherocytic Hemolytic Anemia due to Glucose Phosphate Isomerase Deficiency
Parent terms: is a autosomal recessive disease; is a congenital nonspherocytic hemolytic anemia; is a inherited metabolic disorder
Evidence codes: IEA electronic annotation

Associated genes (1):
- Gpi (glucose-6-phosphate isomerase): implicated via orthology, IEA based on GPI (Hsa)
